PMC12439337-thnov15p9091s1.pdf-112-ENSG00000080603_SRCAP
Homo sapiens, Harmonizome dataset Rummagene Transcription Factor Associations 2026

Study: PMC12439337
Set type: transcription factor
Association: gene-transcription factor associations from automated text-mining of biomedical literature
Measurement: association by text-mining

Genes (45):
- CEP135 (centrosomal protein 135)
- CTTN (cortactin)
- SLC35B1 (solute carrier family 35 member B1)
- INTS3 (integrator complex subunit 3)
- FXYD5 (FXYD domain containing ion transport regulator 5)
- XKRX (XK related X-linked)
- HK2 (hexokinase 2)
- SMAD3 (SMAD family member 3)
- NECAP1 (NECAP endocytosis associated 1)
- EDC4 (enhancer of mRNA decapping 4)
- MMUT (methylmalonyl-CoA mutase)
- HOXB6 (homeobox B6)
- MSANTD4 (Myb/SANT DNA binding domain containing 4 with coiled-coils)
- NDUFAB1 (NADH:ubiquinone oxidoreductase subunit AB1)
- PCF11 (PCF11 cleavage and polyadenylation factor subunit)
- WDR75 (WD repeat domain 75)
- ANKS1B (ankyrin repeat and sterile alpha motif domain containing 1B)
- EIF1B (eukaryotic translation initiation factor 1B)
- EEF1AKMT1 (EEF1A lysine methyltransferase 1)
- CDC50A (cell division cycle 50 P4-ATPase accessory subunit A)
- FGD6 (FYVE, RhoGEF and PH domain containing 6)
- GMPPB (GDP-mannose pyrophosphorylase B)
- OST4 (oligosaccharyltransferase complex subunit 4, non-catalytic)
- NIPAL1 (NIPA like domain containing 1)
- NYAP1 (neuronal tyrosine phosphorylated phosphoinositide-3-kinase adaptor 1)
- MESD (mesoderm development LRP chaperone)
- CEP55 (centrosomal protein 55)
- STC1 (stanniocalcin 1)
- APCDD1L (APC down-regulated 1 like)
- ZC3HAV1L (ZC3HAV1 like)
- ZC3H8 (zinc finger CCCH-type containing 8)
- TSC22D4 (TSC22 domain family member 4)
- HACD1 (3-hydroxyacyl-CoA dehydratase 1)
- PDK2 (pyruvate dehydrogenase kinase 2)
- DNAH2 (dynein axonemal heavy chain 2)
- ADAM11 (ADAM metallopeptidase domain 11)
- DHRS4L2 (dehydrogenase/reductase 4 like 2)
- ABLIM1 (actin binding LIM protein 1)
- JOSD2 (Josephin domain containing 2)
- FER (FER tyrosine kinase)
- ACADS (acyl-CoA dehydrogenase short chain)
- ACBD7 (acyl-CoA binding domain containing 7)
- CCDC127 (coiled-coil domain containing 127)
- VPS26C (VPS26 endosomal protein sorting factor C)
- STAT2 (signal transducer and activator of transcription 2)
